Organism: Bos taurus
Source: Gene Ontology annotations
Aspect: cellular component
Evidence codes: IEA electronic annotation

Genes annotated directly (4):
- EME1 (essential meiotic structure-specific endonuclease 1): part of, IEA
- EME2 (essential meiotic structure-specific endonuclease subunit 2): part of, IEA
- MUS81 (MUS81 structure-specific endonuclease subunit): part of, IEA
- SLX4 (SLX4 structure-specific endonuclease subunit): colocalizes with, IEA

GO term: Holliday junction resolvase complex
An endodeoxyribonuclease complex that resolves the 4-way DNA intermediates of a Holliday junction into two separate duplex DNA molecules. Can be branch-migration associated.
Identifier: GO:0048476
Synonyms: resolvasome
Parent terms: is a endodeoxyribonuclease complex
